Organism: Homo sapiens
Source: miEAA, NPInter precursor

microRNAs (3):
- hsa-mir-107
- hsa-mir-148b
- hsa-mir-6838

microRNA set: EML4
